positive regulation of adipose tissue development
Danio rerio, Gene Ontology annotations

Any process that activates or increases the frequency, rate or extent of adipose tissue development.

Identifier: GO:1904179
Synonyms: up regulation of adipose tissue development; up-regulation of adipose tissue development; upregulation of adipose tissue development
Parent terms: is a positive regulation of developmental process; is a positive regulation of multicellular organismal process; is a regulation of adipose tissue development
Regulates: positively regulates adipose tissue development
Aspect: biological process
Evidence codes: IMP mutant phenotype

Genes annotated directly (1):
- fstl1a (follistatin like 1a): acts upstream of or within, IMP PMID:39644214
